Set: GOBP_NEGATIVE_REGULATION_OF_3_UTR_MEDIATED_MRNA_STABILIZATION
Species: Mus musculus
Database: MSigDB 2026.2.Mm, GO biological process
Description: negative regulation of 3'-UTR-mediated mRNA stabilization
Exact source: GO:1905869

Members (5):
- Jak2 (Janus kinase 2)
- Mettl16 (methyltransferase 16, N6-methyladenosine)
- Qki (quaking, KH domain containing RNA binding)
- Stat3 (signal transducer and activator of transcription 3)
- Zfp36 (zinc finger protein 36)
